# clathrin-dependent endocytosis

Organism: Sus scrofa
Source: Gene Ontology annotations
Aspect: biological process
Evidence codes: IBA biological aspect of ancestor; IEA electronic annotation; IMP mutant phenotype

An endocytosis process that begins when material is taken up into clathrin-coated pits, which then pinch off to form clathrin-coated endocytic vesicles.

Genes annotated directly (1):
- SIGLEC1 (sialic acid binding Ig like lectin 1): involved in, IMP (occurs in alveolar macrophage) PMID:21359217

Genes annotated directly: involved in, IEA; IBA (4):
- A0A287AA37
- SNAP91 (synaptosome associated protein 91)
- AP2A2 (adaptor related protein complex 2 subunit alpha 2)
- AP2A1 (adaptor related protein complex 2 subunit alpha 1)

Genes annotated directly: involved in, IBA (8):
- EPN3 (epsin 3)
- PPP1R21 (protein phosphatase 1 regulatory subunit 21)
- ENTHD1 (ENTH domain containing 1)
- STON2 (stonin 2)
- AP2M1 (adaptor related protein complex 2 subunit mu 1)
- GPR107 (G protein-coupled receptor 107)
- CLTA (clathrin light chain A)
- EPN1 (epsin 1)

Genes annotated directly: involved in, IEA (8):
- LMBRD1 (LMBR1 domain containing 1)
- SCYL2 (SCY1 like pseudokinase 2)
- PICALM (phosphatidylinositol binding clathrin assembly protein)
- SLC9B2 (solute carrier family 9 member B2)
- ARHGEF37 (Rho guanine nucleotide exchange factor 37)
- AP2S1 (adaptor related protein complex 2 subunit sigma 1)
- SGIP1 (SH3GL interacting endocytic adaptor 1)
- INPP5F (inositol polyphosphate-5-phosphatase F)

Genes annotated directly: involved in, IBA; IEA (6):
AP2B1 DNAJC6 FCHO1 FCHO2 FCHSD2 GAK

Further genes annotated to more specific terms (2):
- ITSN1 (intersectin 1)
- HSPA8 (heat shock protein family A (Hsp70) member 8)

Identifier: GO:0072583
Synonyms: clathrin coated pit-dependent endocytosis; clathrin-mediated endocytosis; CME
Parent terms: is a receptor-mediated endocytosis
Child terms with annotated genes: clathrin coat disassembly (3); clathrin-dependent endocytosis of virus by host cell (1); clathrin-dependent synaptic vesicle endocytosis (1)
